regulation of epithelial cell differentiation (GO:0030856)
Mus musculus, miEAA, GO Annotations indirect mature

microRNAs (34):
mmu-miR-124-5p, mmu-miR-692, mmu-miR-200a-3p, mmu-miR-185-5p, mmu-miR-690, mmu-miR-5101, mmu-miR-207, mmu-miR-136-5p, mmu-miR-135a-2-3p, mmu-miR-1955-3p, mmu-miR-466q, mmu-miR-1903, mmu-miR-466l-3p, mmu-miR-425-5p, mmu-miR-680, mmu-miR-1949, mmu-miR-297a-5p, mmu-miR-28a-5p, mmu-miR-296-5p, mmu-miR-181a-5p, mmu-miR-203-5p, mmu-miR-30e-5p, mmu-miR-708-5p, mmu-miR-5126, mmu-miR-450b-3p,
mmu-miR-324-3p, mmu-miR-541-5p, mmu-miR-434-3p, mmu-miR-9-5p, mmu-miR-1843a-5p, mmu-miR-184-3p, mmu-miR-26a-5p, mmu-miR-1894-5p, mmu-miR-143-5p
